positive regulation of cysteine-type endopeptidase activity involved in apoptotic signaling pathway (GO:2001269)
Homo sapiens, miEAA, GO Annotations indirect mature

microRNAs (68):
- hsa-miR-103b
- hsa-miR-106a-5p
- hsa-miR-106b-5p
- hsa-miR-1226-5p
- hsa-miR-124-3p
- hsa-miR-1255a
- hsa-miR-1255b-5p
- hsa-miR-1304-5p
- hsa-miR-133b
- hsa-miR-146a-5p
- hsa-miR-17-5p
- hsa-miR-18a-5p
- hsa-miR-196b-5p
- hsa-miR-19a-3p
- hsa-miR-19b-3p
- hsa-miR-21-5p
- hsa-miR-22-3p
- hsa-miR-23a-3p
- hsa-miR-26b-5p
- hsa-miR-3126-5p
- hsa-miR-3194-3p
- hsa-miR-320a-3p
- hsa-miR-335-5p
- hsa-miR-3691-5p
- hsa-miR-376b-5p
- hsa-miR-376c-5p
- hsa-miR-3911
- hsa-miR-421
- hsa-miR-4510
- hsa-miR-451b
- hsa-miR-4533
- hsa-miR-4711-3p
- hsa-miR-4747-5p
- hsa-miR-4752
- hsa-miR-496
- hsa-miR-504-5p
- hsa-miR-5196-5p
- hsa-miR-548an
- hsa-miR-558
- hsa-miR-5691
- hsa-miR-574-5p
- hsa-miR-580-3p
- hsa-miR-584-3p
- hsa-miR-603
- hsa-miR-6127
- hsa-miR-6129
- hsa-miR-6130
- hsa-miR-6133
- hsa-miR-627-5p
- hsa-miR-6728-3p
- hsa-miR-6734-5p
- hsa-miR-6744-5p
- hsa-miR-6805-3p
- hsa-miR-6818-5p
- hsa-miR-6828-3p
- hsa-miR-6834-5p
- hsa-miR-6867-5p
- hsa-miR-6875-5p
- hsa-miR-744-5p
- hsa-miR-767-3p
- hsa-miR-8056
- hsa-miR-8080
- hsa-miR-8485
- hsa-miR-924
- hsa-miR-92a-1-5p
- hsa-miR-92a-2-5p
- hsa-miR-9500
- hsa-miR-98-5p
